Organism: Homo sapiens
Source: Probes & Drugs

Targets (11):
- ABCB11 (ATP binding cassette subfamily B member 11): biochemical pActivity 4.22; cellular pActivity 4.09
- ALDH1A1 (aldehyde dehydrogenase 1 family member A1): biochemical pActivity 4.7
- BLM (BLM RecQ like helicase): biochemical pActivity 8.49
- CHRM1 (cholinergic receptor muscarinic 1): biochemical pActivity 4.55
- CYP3A4 (cytochrome P450 family 3 subfamily A member 4): biochemical pActivity 4.7
- HPGDS (hematopoietic prostaglandin D synthase): inhibitor
- LMNA (lamin A/C): biochemical pActivity 4.45
- MAPK1 (mitogen-activated protein kinase 1): biochemical pActivity 4.6
- NPSR1 (neuropeptide S receptor 1): biochemical pActivity 5.2
- OPRK1 (opioid receptor kappa 1): biochemical pActivity 4.89
- TP53 (tumor protein p53): biochemical pActivity 6.9

Compound: PRAZIQUANTEL
